LCOR (Homo sapiens): relations recorded in MSigDB transcription factor motif sets

LCOR has its expression controlled by AHR; BPTF; CDX2; CEBPA; CEBPB; CEBPD; DDIT3; E2F1; ETV4; FOXM1; GABPA; GABPB2; GATA1; GATA3; GFI1; GTF3A; HNF1A; HNF4A; IL10; IRF1; LEF1; MAF; MAZ; MEIS1; NR3C1.
LCOR has its expression controlled by PAX4; POU2F1; POU3F2; PPARA; RUNX1; SMAD1; SMAD3; SP1; SPZ1; STAT1; STAT2; STAT5A; TFAP2A; TFAP2C; TGIF1; VDR; VSX1.